# flavin adenine dinucleotide catabolic process

Organism: Homo sapiens
Source: Gene Ontology annotations
Aspect: biological process
Evidence codes: IMP mutant phenotype

The chemical reactions and pathways resulting in the breakdown of flavin adenine dinucleotide, which acts as a coenzyme or prosthetic group of various flavoprotein oxidoreductase enzymes.

Genes annotated directly (1):
- VCP (valosin containing protein): involved in, IMP (has input flavin adenine dinucleotide) PMID:23498975

Identifier: GO:0072389
Synonyms: FAD or FADH2 catabolic process; flavin adenine dinucleotide breakdown; flavin adenine dinucleotide catabolism; flavin adenine dinucleotide degradation
Parent terms: is a nucleotide catabolic process; is a flavin-containing compound catabolic process; is a flavin adenine dinucleotide metabolic process
